# Abnormal Physical Strength MP:0004262

Organism: Mus musculus
Source: Enrichr library MGI Mammalian Phenotype Level 4 2024
Set type: genes associated with a phenotype
Resource: http://www.informatics.jax.org/

Genes (9):
Zfp106 Cpe Cfap276 Slc12a6 Als2 Ltn1 Dysf Mtm1 Dag1
